Organism: Sus scrofa
Source: Gene Ontology annotations
Aspect: biological process
Evidence codes: IEA electronic annotation

Genes annotated directly (2):
- GNB3 (G protein subunit beta 3): involved in, IEA
- TCF7L2 (transcription factor 7 like 2): involved in, IEA

Further genes annotated to more specific terms (16):
- STUB1 (STIP1 homology and U-box containing protein 1)
- STC2 (stanniocalcin 2)
- MC2R (melanocortin 2 receptor)
- CLCN2 (chloride voltage-gated channel 2)
- ARNT (aryl hydrocarbon receptor nuclear translocator)
- GATA3 (GATA binding protein 3)
- H6PD (hexose-6-phosphate dehydrogenase/glucose 1-dehydrogenase)
- PRMT3 (protein arginine methyltransferase 3)
- EGR1 (early growth response 1)
- F1RTW1
- PRL (prolactin)
- DGKQ (diacylglycerol kinase theta)
- BMP6 (bone morphogenetic protein 6)
- HIF1A (hypoxia inducible factor 1 subunit alpha)
- SLCO1C1 (solute carrier organic anion transporter family member 1C1)
- BMP2 (bone morphogenetic protein 2)

GO term: regulation of hormone metabolic process
Any process that modulates the frequency, rate or extent of the chemical reactions and pathways involving any hormone.
Identifier: GO:0032350
Synonyms: regulation of hormone metabolism
Parent terms: is a regulation of hormone levels; is a regulation of metabolic process
Regulates: regulates hormone metabolic process
Child terms with annotated genes: regulation of glucocorticoid metabolic process (6); regulation of aldosterone metabolic process (4); negative regulation of hormone metabolic process (4); positive regulation of hormone metabolic process (7); regulation of hormone biosynthetic process (12); regulation of retinoic acid biosynthetic process (1); regulation of thyroid hormone generation (2)
